Organism: Homo sapiens
Source: Enrichr library BioPlex 2017
Set type: proteins that physically interact with the named protein or belong to its complex
Resource: http://bioplex.hms.harvard.edu/

Genes (15):
ASF1A, ASF1B, GATAD2A, GATAD2B, H4C1, HDAC1, LIN37, LIN9, MBD3L1, MTA1, NASP, RBBP7, SINHCAF, SUZ12, ZNF219

Gene set: RBBP4
